PD017581
Homo sapiens, Probes & Drugs

Targets (4):
- FABP1 (fatty acid binding protein 1): biochemical pActivity 7.15
- FTL (ferritin light chain): biochemical pActivity 4.4
- MAPK1 (mitogen-activated protein kinase 1): biochemical pActivity 4.9
- MAPT (microtubule associated protein tau): biochemical pActivity 4.55
